Gene set: MP_ABNORMAL_CINGULATE_CORTEX_MORPHOLOGY
Species: Mus musculus
Database: MSigDB 2026.2.Mm, Mammalian Phenotype Ontology
Description: any structural anomaly of the thick belt of cortex encircling the corpus callosum that responsible for producing emotional responses to physical sensations of pain and for cognitive control
Exact source: MP:0020749

Members (21):
- Chd7 (chromodomain helicase DNA binding protein 7)
- Doc2a (double C2, alpha)
- Eml1 (echinoderm microtubule associated protein like 1)
- Gclm (glutamate-cysteine ligase, modifier subunit)
- Grn (granulin)
- Kctd13 (potassium channel tetramerisation domain containing 13)
- Magee2 (MAGE family member E2)
- Map1b (microtubule-associated protein 1B)
- Maz (MYC-associated zinc finger protein (purine-binding transcription factor))
- Mvp (major vault protein)
- Nfix (nuclear factor I/X)
- Npas3 (neuronal PAS domain protein 3)
- Nr2f1 (nuclear receptor subfamily 2, group F, member 1)
- Pdzd8 (PDZ domain containing 8)
- Ppp4c (protein phosphatase 4, catalytic subunit)
- Taok2 (TAO kinase 2)
- Tbx6 (T-box 6)
- Tlcd3b (TLC domain containing 3B)
- Trappc9 (trafficking protein particle complex 9)
- Wasf1 (WASP family, member 1)
- Zfp597 (zinc finger protein 597)
